# Cancer cell, Undefined, Breast Cancer

Organism: Homo sapiens
Source: CellMarker 2.0
Tissue: Undefined
Condition: Breast Cancer

Marker genes (1):
- ERBB2 (erb-b2 receptor tyrosine kinase 2): reported as HER2; experiment (PMID 30948809)

Cell Ontology: CL:0001064
Papers: Low-cost thermophoretic profiling of extracellular-vesicle surface proteins for the early detection and classification of cancers. Nature biomedical engineering 2019 (PMID 30948809)
